Gene list: PMC4046345 F2
Species: Homo sapiens
Database: Enrichr library PFOCR Pathways 2023
Study: PMC4046345
Set type: genes read from a pathway figure of a published paper
Resource: https://pfocr.wikipathways.org/

Genes (9):
BAX HDAC6 IRF3 MAVS TBK1 TRAF2 TRAF3 TRAF6 XIAP
